Transcription factor: HOXD1 (homeobox D1)
Species: Homo sapiens
Database: ChEA3 tissue library, osteoblast
Content: genes co-expressed with the factor in samples of this tissue

Co-expressed genes (300):
HOXD4 HOXD8 CORIN HOXA13 ST13P12 MGST1 ADAMTSL2 RP1-309K20.6 FABP4 AC073072.7 THBS4 RNASET2 RP11-386G11.11 MAGEC3 BNIP3P1 AC008155.2 FEZ2 SOX13 MMP13 CLEC3B KHDRBS3 HCLS1 CA8 RXFP2 CTC-326K19.6
PRG4 HSPA2 PLEKHA2 RARRES2P2 ADRA2A ANGPT1 HAND2 RAC2 CPM SULT1E1 SCUBE2 RP5-1106E3.1 SSTR5 RP11-255I10.1 NCBP2L RPL5P22 TPM3P8 LRRTM3 AGMO CDH20 SLPI CYP4F27P OR10AB1P HOXA10 HOXD3
EXTL2P1 RP11-430A19.2 CIDEC ANGPTL7 RP11-535I24.2 C8orf89 TMEM196 RPL36P16 ALDH1A2 FMO1 PPIAP25 RPS23P2 AC009336.19 RP11-18M17.1 STMN2 ACKR1 AC226119.4 CADM3 HOXD9 TLE6 PRAC1 GCOM1 CHRDL2 VSNL1 RPS7P8
CTXN3 OR7E87P RP11-12M9.3 APOC4-APOC2 RP11-475C16.1 PTX3 RELN TP53I11 TSHR AK2P2 TIMP4 RP11-153M7.1 NEBL GSTO3P SCARA5 RP11-356C4.6 AQP7P1 RP11-483K5.2 HOXA11 DSC3 MME AC006335.2 RP11-529I21.2 MTND5P32 HOXA9
RPL36AP10 KRT223P ABCB11 SOX18 NEFL CES1P1 NPAS2 PPP1R1C STAC METTL21C AC066615.1 GPC5 RP11-241I20.4 SLC16A12 CCL13 TCF7L1 MTCYBP18 ZNF402P RP3-507I15.1 MTND6P18 FKBP5 HS3ST4 AC092642.1 AC007560.1 DBH
OR51J1 PTGER2 MRPS21P3 FMO2 RP11-819M15.2 DENND10P1 CTD-3107M8.2 AC098817.5 CTD-2014N11.1 DUXAP6 E2F6P2 MTND1P27 OR4F2P RP11-197O8.1 AP000275.64 RP11-272G22.3 RP11-504E21.1 AGTR1 SLCO6A1 AC023283.1 RP11-420O16.2 MMP7 CTD-2342I9.1 LAPTM4BP2 RP11-555K2.2
KDR SNX18P27 RP11-164C12.1 FRMPD4 HOXA3 RP11-5O23.1 CCDC85A LDOC1 FEM1AP1 PSMD12P1 RP11-1046B16.1 RP11-566F5.1 PPIAL4D DSC2 DIO3 CDKN1C ASS1P11 OR51M1 SPDYE5 U82695.5 SEMA3E FOXO1 IKZF2 CLEC14A AP000619.6
RP4-791C19.1 RPL26P31 FAUP2 TMEFF2 NR2F1 HMGN2P15 CYP4F62P NPIPA2 HOXA4 TRH MYZAP ANO3 RBM46 AC009487.6 RAD51AP2 RP11-757O6.4 BARX1 TINAGL1 HSPB6 SPOCK1 OCA2 KCNK1 GCLC RP11-430C1.2 C6
RP11-540D14.8 RP11-629P16.1 AC079922.2 TRIM29 SDHDP2 AKR1C8 RP11-810P12.1 KLF5 ASCL2 KLHL29 OFD1P2Y CILP KRT18P10 RP11-326E7.1 C11orf86 HOXA1 PRELID3BP5 SLC7A10 ARHGAP6 TMEM204 AC025750.5 NIFKP2 PDGFRL AC009302.2 RP11-451M19.2
SLC25A5P2 AKR1C2 ANG PTGFR RASL10B OR5P4P PDGFD LAMA2 OLA1P1 CRP NEDD9 RP3-437C15.1 HINT1P1 RP11-761N21.2 CYCSP1 RP11-255B23.1 URB1 OTC CMTM8 FSTL5 RP11-350D17.3 GJA5 HMGN2P7 RNASE4 RP11-334L9.1
MYPN MAPK3 ADGRF5 CCND3P1 SCUBE3 CILP2 PLAC1 FOXI3 TXNDC12 ADA RPS26P6 RP11-216N21.1 TBX15 RP11-293D9.2 CBR4 RPL23AP12 SLC25A20P1 ZNF725P CSRNP3 ADRA2C RP3-435K13.1 ELFN2 CFL1P6 HMGB1P11 RPS20P24
STEAP4 AC011530.4 RP3-514P16.1 AC011933.2 ARHGAP42P2 RP11-54D18.4 RP11-467L19.8 DCAF12L2 PES1P2 CD99 MBD2 COX7BP1 JSRP1 ROR2 TAS2R2 ATP5MGP2 GS1-124K5.9 GPX3 CTC-512J14.7 ART1 TSPAN8 AC005281.1 RP11-261C10.7 H1-6 MTATP6P1
